Organism: Caenorhabditis elegans
Source: Alliance of Genome Resources disease annotations
Evidence codes: IEA electronic annotation

Associated genes (1):
- pold-1 (DNA polymerase delta catalytic subunit): implicated via orthology, IEA based on POLD1 (Hsa)

Disease: immunodeficiency 120
A combined T cell and B cell immunodeficiency that is characterized by the onset of recurrent upper and lower respiratory tract infections in early childhood and that has material basis in homozygous or compound heterozygous mutation in the POLD1 gene on chromosome 19q13.
Identifier: DOID:0061086
Parent terms: is a autosomal recessive disease; is a combined T cell and B cell immunodeficiency
